supraorbital lateral line
Danio rerio, Alliance of Genome Resources curated wild-type expression

One of eight distinct lateral lines in the 4-day larva consisting of three neuromast positioned superior to the eye. A sensory system on the surface of the fish, consisting of small sensory patches (neuromasts) distributed in discrete lines over the body surface. The lateral line system is stimulated by local water displacements and vibrations, and detects propulsion of the fish through the water, as well as facilitating shoaling, prey capture, and predator and obstacle avoidance. (See Anatomical Atlas entry for lateral line by T. Whitfield.)

Identifier: ZFA:0000443
Synonyms: supraorbital lateral lines; supraorbital line
Parent terms: is a anatomical entity; is a lateral line; part of anterior lateral line
Child terms with annotated genes: supraorbital lateral line neuromast (11)
Aspect: zebrafish anatomy

Genes expressed here (2):
- plxnb2a.1 (plexin b2a, tandem duplicate 1): (Larval:Protruding-mouth, RNA in situ) PMID:20737504; (Hatching:Long-pec, RNA in situ) PMID:20737504
- plxnb2b (plexin b2b): (Larval:Protruding-mouth, RNA in situ) PMID:20737504; (Hatching:Long-pec, RNA in situ) PMID:20737504

Further genes annotated to more specific terms (11):
ndrg3b, tmem184a, hspa5, stat3, mir200a, dre-mir-183, zfp36l1b, gmds, vgll4b, pabpc1b, s100t
